Organism: Homo sapiens
Source: ChEA3 tissue library, osteoblast
Content: genes co-expressed with the factor in samples of this tissue

Co-expressed genes (300):
PSPHP1, RPS29, ZMAT5, APOC1, RPL24, NDUFA13, RPS18, RPL29, MRPL52, SNRPD2, RPL32, PHF5A, FAU, COX5B, MYL6B, DEFA1, RPA3, SNRPC, NDUFB7, MRPL11, ELOB, CENPM, POLR2F, NDUFA11, RPS10,
NDUFS8, MRPS11, UQCC2, DGCR6L, RPL35A, RPL9, FAM241B, NDUFB11, ASRGL1, PSMB3, MRPL22, SCAND1, ATP5MG, PCLAF, STRA13, RPL36, RPS21, UBXN1, XTBD1, ISG20, AC010970.2, RPP30, UQCC3, GADD45GIP1, PQBP1,
PFDN5, RPS2, HAUS1, RPS11, BID, COX6A1, MRPL54, PTTG1, ENHO, COX4I1, CDKN2A, AC012314.1, AC012314.2, AC012314.3, AC012314.4, AC012314.5, AC012314.6, ZNF511, NDUFB9, RPL13A, NAA38, SAC3D1, IFI27, RGS10, RPL37A,
RPL30, NDUFS6, MRPL14, COA4, RPL38, LYRM4, ZNF695, MRPL28, ECSCR, RPL21, EIF3K, BAD, DCXR, EEF1D, CIAO2A, SNRPG, RPS15A, COMMD4, NTHL1, COX8A, UQCRH, CCDC51, UQCRQ, MRPL57, CKS2,
NSMCE2, RNASEH2C, RPS15, GPR87, SCNM1, THAP7, HSCB, RPL27, CNFN, RPL41, ISY1, STOML2, RPLP2, PAFAH1B3, THG1L, TRAPPC2L, ARL6IP4, SMIM26, PPIH, COA3, NDUFV2, SF3B5, MRPL23, TMEM256, DMAC1,
RPL15, MRPS24, UXT, ZNHIT3, MRPL46, C19orf53, RPS20, MRPL12, ISG15, GAMT, PNKD, PDE6G, AURKAIP1, TOMM6, NFU1, TMEM18, EMC3-AS1, MIF, SIVA1, PFDN4, SURF2, RPL35, MRPL27, NAXE, MRPS15,
CYC1, TRAPPC5, GFER, UQCR10, GSTZ1, POLR2I, RPL34, MRPS12, PSMA2, PSME2, RPL39, CATIP, ROMO1, CENPQ, H2AC25, TMEM14B, C1QBP, MTFP1, LSM3, MRPS18A, ELP5, MACROD1, BOLA2B, PHPT1, ATP5MC2,
MRPS23, DPY30, NDUFB10, RPS13, HINT2, CIAO2B, NHP2, RPP21, PECAM1, RPL39L, VRK1, STARD10, CENPN, RPL23AP42, POLR1D, CCDC63, PSMB10, RPS19, NDUFA3, DNPH1, MRPL21, RPL12, COX6B2, LDHB, MRPL16,
PSMB1, ATP5MC1, TMEM54, POLR2J4, TRMT112, RPL19, COX6B1, AIP, DTYMK, RP11-465B22.3, NDUFA2, MICOS13, ATP5PD, COX7A2, EEF1B2, RPS5, MEA1, RPL18A, PXMP2, RPS17, ZNF593, RPS7, MRPL41, COX5A, DERA,
STX8, RP11-345J4.5, RPL26L1, NME1, EXOSC5, FBL, HINT1, PSMA6, MZT2A, NPM3, UBALD2, TIMM17B, ECI1, PLAAT4, MPND, PSMB6, TIMM8B, HIGD2A, WDR74, RP11-452G18.2, SUMO2, MRPL43, RPS25, FMC1, MRPL53,
COPS9, NSL1, PSMB4, TMEM160, EXOSC1, PAM16, COPE, DDT, C12orf57, SLX9, COX7B, RPP25L, RPL10A, TBCA, MRPS28, RPS28, SARNP, NDUFB8, BOLA2, RPS14, SUV39H2, RANGRF, MRPS9, KHDC1, ERH,
BTF3, LCE1B, THYN1, EMC9, MRPS17, CSF2, MRPL18, VAMP5, NDUFB6, ANAPC11, RNF181, MAIP1, CHCHD5, RAB26, UBE2T, MRPS26, MRPL51, EIF3H, CKS1B, GEMIN6, TIPIN, NDUFAF2, PGP, GMNN, NDUFB1

Transcription factor: MIXL1 (Mix paired-like homeobox)
